Gene list: DCK
Species: Homo sapiens
Database: Harmonizome dataset Pathway Commons Protein-Protein Interactions
Description: deoxycytidine kinase. Deoxycytidine kinase (DCK) is required for the phosphorylation of several deoxyribonucleosides and their nucleoside analogs. Deficiency of DCK is associated with resistance to antiviral and anticancer chemotherapeutic agents. Conversely, increased deoxycytidine kinase activity is associated with increased activation of these compounds to cytotoxic nucleoside triphosphate derivatives. DCK is clinically important because of its relationship to drug resistance and sensitivity. [provided by RefSeq, Jul 2008] (NCBI Entrez Gene Database, 1633)
Link: http://www.ncbi.nlm.nih.gov/gene/1633
Set type: interacting protein
Association: protein-protein associations from low-throughput or high-throughput protein-protein interaction data
Measurement: association by data aggregation

Genes (194):
AAK1, ABL2, ACOX3, ACTB, ACTN4, ACVR1, ACVR1B, ACVR2B, ADAM28, ADCK1, ADK, ADSS2, AFF4, ALDOA, ALPK3, ANAPC5, ANAPC7, ANP32A, ANXA2, AP2A1, AP2B1, AP2M1, ARAF, ATAD3B, ATF2,
ATP5F1A, ATP5F1B, ATP5F1C, AURKA, AURKB, AZI2, BMP2K, BMPR1A, BRAF, BRD3, BTK, C2CD5, CAD, CAMK2B, CAMK2D, CAMK2G, CAMKK2, CBX3, CCNH, CDK1, CDK12, CDK2, CDK5, CDK7, CDK9,
CHMP4A, CHRAC1, CLK1, COQ8A, CSK, CSNK1A1, CSNK1D, CSNK1E, CSNK1G3, CSNK2A1, CSNK2A2, CSNK2B, DCTPP1, DDR1, DDX19B, DOK1, DOK2, DYRK1A, EFHD2, EIF2AK1, EIF2AK4, EIF3J, ELAVL1, EPHB1, EPHB2,
EPHB4, FER, FGFR1, FRYL, FYN, G3BP1, GAK, GAPVD1, GFPT1, GOLM1, GRAMD1A, GSK3A, GSK3B, HCK, HIPK1, HNF4A, HRNR, HSP90AB1, HSPE1, IDH1, INPPL1, JAK1, JAK2, KIT, LIMK1,
LIMK2, LSM14A, LYN, MAP2K2, MAP3K11, MAP3K2, MAP3K3, MAP3K4, MAP4K2, MAP4K5, MAPK1, MAPK14, MAPK3, MAPK6, MAPK9, MARK2, MARK3, MARK4, MED19, MELK, MLLT1, MNAT1, NCK2, NEK11, NEK9,
NLK, NQO2, NTRK1, PAK4, PDE4A, PDHA1, PDPK1, PIP4K2C, PKMYT1, PKN1, PKN3, PLK4, PRKAA1, PRKAB1, PRKAB2, PRKCA, PRKCB, PRKCD, PRKCQ, PRKD2, PRKDC, PTK2, PTK2B, PTMS, PTPN18,
RANBP1, RBBP7, RIPK2, RPS6KA1, RPS6KA2, RPS6KA3, RXRG, SACK1A, SEC16A, SHC1, SIK2, SIK3, SLK, SPEG, SRC, SRRM2, SSB, STK16, SYK, TALDO1, TANK, TAOK1, TAOK3, TBK1, TBKBP1,
TEC, TESK2, TFEC, TGFBR1, THOP1, TMEM94, TMX1, TNFRSF14, TNIK, TNK1, TNK2, TTN, TUBA1B, TYK2, TYMS, UBC, ULK3, WEE1, YES1
